Organism: Macaca mulatta
Source: Gene Ontology annotations
Aspect: biological process
Evidence codes: IBA biological aspect of ancestor; IEA electronic annotation; ISS sequence or structural similarity

Genes annotated directly (10):
- SLC6A4 (solute carrier family 6 member 4): involved in, IEA; ISS
- PPIA (peptidylprolyl isomerase A): involved in, ISS
- FGG (fibrinogen gamma chain): involved in, IBA; IEA
- ITGB3 (integrin subunit beta 3): involved in, IBA; IEA
- UBASH3B (ubiquitin associated and SH3 domain containing B): involved in, IBA
- BLOC1S4 (biogenesis of lysosomal organelles complex 1 subunit 4): involved in, IBA
- FGA (fibrinogen alpha chain): involved in, IEA; IBA
- TYRO3 (TYRO3 protein tyrosine kinase): involved in, IBA; IEA; ISS
- FERMT3 (FERM domain containing kindlin 3): involved in, IEA; IBA
- FGB (fibrinogen beta chain): involved in, IBA; IEA

Genes annotated directly: involved in, IEA (9):
- GATA1 (GATA binding protein 1)
- LOC694289
- P2RY12 (purinergic receptor P2Y12)
- PDGFRA
- PEAR1
- RAP2B (RAP2B, member of RAS oncogene family)
- STXBP1 (syntaxin binding protein 1)
- STXBP3 (syntaxin binding protein 3)
- TUBB1 (tubulin beta 1 class VI)

GO term: platelet aggregation
The adhesion of one platelet to one or more other platelets via adhesion molecules.
Identifier: GO:0070527
Synonyms: blood platelet aggregation
Parent terms: is a homotypic cell-cell adhesion; part of platelet activation
